GO term: bicarbonate transport
Species: Homo sapiens
Database: Gene Ontology annotations
Description: The directed movement of bicarbonate into, out of or within a cell, or between cells, by means of some agent such as a transporter or pore.
Identifier: GO:0015701
Synonyms: hydrogencarbonate transport
Parent terms: is a transport
Aspect: biological process
Evidence codes: IBA biological aspect of ancestor; IDA direct assay; IEA electronic annotation; IMP mutant phenotype; ISS sequence or structural similarity; NAS non-traceable author statement; TAS traceable author statement

Genes annotated directly (16):
- CA4 (carbonic anhydrase 4): involved in, IMP PMID:15563508
- CFTR (CF transmembrane conductance regulator): involved in, IDA PMID:15010471; IDA PMID:19019741; IBA; IEA
- SLC26A5 (solute carrier family 26 member 5): involved in, ISS; IEA
- SLC26A6 (solute carrier family 26 member 6): involved in, IDA PMID:15990874; IMP PMID:20501439; IEA
- SLC26A7 (solute carrier family 26 member 7): involved in, IEA; ISS PMID:12736153
- SLC39A8 (solute carrier family 39 member 8): involved in, ISS; IEA
- SLC4A1 (solute carrier family 4 member 1 (Diego blood group)): involved in, IDA PMID:24121512; TAS; IBA
- SLC4A10 (solute carrier family 4 member 10): involved in, NAS PMID:10993873; TAS; IBA
- SLC4A11 (solute carrier family 4 member 11): involved in, IDA PMID:15525507
- SLC4A2 (solute carrier family 4 member 2): involved in, TAS; IBA
- SLC4A3 (solute carrier family 4 member 3): involved in, IMP (occurs in plasma membrane) PMID:29167417; TAS; IBA
- SLC4A4 (solute carrier family 4 member 4): involved in, IDA (occurs in plasma membrane) PMID:10069984; IMP (has start location external side of plasma membrane; has end location cytoplasmic side of plasma membrane; occurs in plasma membrane) PMID:16636648; TAS; IBA; 1 more
- SLC4A5 (solute carrier family 4 member 5): involved in, NAS PMID:10978526; TAS; IBA; IEA
- SLC4A7 (solute carrier family 4 member 7): involved in, NAS PMID:10347222; TAS; IBA; IEA
- SLC4A8 (solute carrier family 4 member 8): involved in, IDA (has start location external side of plasma membrane; has end location cytoplasmic side of plasma membrane) PMID:11133997; TAS; IBA
- SLC4A9 (solute carrier family 4 member 9): involved in, TAS; IBA

Genes annotated directly: involved in, IEA (12):
- BEST1 (bestrophin 1)
- BEST2 (bestrophin 2)
- BEST4 (bestrophin 4)
- SLC26A1 (solute carrier family 26 member 1)
- SLC26A10P (solute carrier family 26 member 10, pseudogene)
- SLC26A3 (solute carrier family 26 member 3)
- SLC39A10 (solute carrier family 39 member 10)
- SLC39A12 (solute carrier family 39 member 12)
- SLC39A14 (solute carrier family 39 member 14)
- SLC39A4 (solute carrier family 39 member 4)
- SLC39A5 (solute carrier family 39 member 5)
- SLC39A6 (solute carrier family 39 member 6)

Genes annotated directly: involved in, TAS (5):
- CYB5R4 (cytochrome b5 reductase 4)
- CYB5R1 (cytochrome b5 reductase 1)
- RHAG (Rh associated glycoprotein)
- CYB5R5 (cytochrome b5 reductase 5 (putative))
- CYB5R2 (cytochrome b5 reductase 2)
